Organism: Homo sapiens
Source: Enrichr library ARCHS4 TFs Coexp
Set type: genes whose expression correlates most with the named gene across public RNA-seq samples
Resource: http://amp.pharm.mssm.edu/archs4

Genes (299):
ABI2 ACTR3B ACVR2A ACVR2B ADAMTSL3 ADD2 ADNP AFDN AGO1 AGO3 AGPAT4 AL138479.3 ALDH7A1 ANKRD20A11P ARID1A ARK2C ARMH4 ASB3 ASCL1 ATF7IP ATRX AUTS2 BAZ2B BCL9 BOC
BPTF BRD3 BTBD17 BTF3L4 C2orf92 CBFA2T2 CBX5 CCDC150 CCDC169 CCDC88A CCDC90B CCND2 CCNJ CDH2 CDON CECR2 CELSR3 CEP78 CEP97 CKB CRB1 CRMP1 CSTPP1 CTD-2206N4.4 DAAM1
DACH1 DCC DCLRE1C DHX36 DISP3 DLL1 DLL3 DNMT3A DORIP1 DPYSL2 DPYSL4 DPYSL5 DRAXIN DTD2 EFS ELAVL3 ELAVL4 ELOVL6 ENAH EOMES EPHA4 ERV3-1 ETNK1 FAM228B FARP1
FBN3 FBXO42 FCRL5 FEZF1 FGD4 FNBP1L FOXG1 FSD1L FSIP2 FUBP1 FXYD6 FZD3 GJC1 GLCCI1 GLI3 GNPDA2 GPC2 GREB1L GSTA4 HACD3 HDAC2 HIP1 HNRNPA1 HNRNPDL HSDL1
IFT81 IGDCC3 IGDCC4 IGF2BP1 IGF2BP3 IGFBPL1 IGSF9 IL17RD ILDR2 INSM1 INTU IPO5P1 IPO9 JAKMIP2 JAM3 KALRN KANSL1 KDM5B KIAA1328 KIAA1549 KIAA1958 KIF15 KIF1B KIF21A KLHDC8A
KLHL23 KLHL7 KMT2A LCORL LHX2 LINC02210 LRP6 LRRC49 LRRN1 MACROH2A2 MAGED4B MAGI1 MAGI3 MAP1B MAP2 MAP6 MAPK10 MARCHF6 MARCKS METTL22 MLLT11 MMP16 MMS22L MORF4L1 MPDZ
MTND1P32 MYCL MYEF2 MYH10 MYT1 NASP NAV1 NEUROD4 NFIA NHLH1 NHSL1 NINL NIPSNAP1 NKAIN1 NKAIN4 NOVA1 NREP OLA1P3 PCBP4 PCDHB2 PFN2 PGAP1 PHF21B PHIP PIK3R3
PLEKHG4B PNISR POGZ POLI POU2F1 POU3F2 POU3F3 PPM1L PRR36 PRTG PSIP1 PTBP2 PTPRG QSER1 RANBP17 RCN2 RCOR2 RFX3 RHBDL3 RIMKLB RMDN1 RND2 RNFT2 RO60 RP11-1023L17.1
RP11-124L9.2 RP11-1264N5.1 RP11-19G24.2 RPAIN RPAP2 RPGRIP1L RSF1 SALL1 SALL2 SALL3 SALL4 SANBR SBK1 SDK2 SECISBP2 SEMA6A SETBP1 SINHCAF SKIDA1 SMAD9 SMARCAD1 SMARCC1 SMC3 SNCAIP SNRPGP10
SOX1 SOX11 SOX2 SOX4 SOX6 SREK1 SRGAP2B SRGAP3 SRSF10 ST18 ST8SIA2 STARD9 STMN1 STOX2 SYNE2 TAGLN3 TBL1XR1 TCEA2 TCERG1 TCF12 TCF4 TENM4 TET1 TIA1 TMEM131
TMEM170A TMSB15A TMSB15B TNKS TOX3 TP53BP1 TRIM24 TRIM36 TSPAN18 TSPAN6 TTC3 TUBA1A TUBB2B TUBB3 TUBGCP5 TUT4 UBE2Q2P1 UBE2Q2P2 USP49 VANGL2 VEZT WNK3 WSB1 YPEL1 ZC3H13
ZDHHC15 ZFAND6 ZIC2 ZNF195 ZNF253 ZNF286A ZNF286B ZNF292 ZNF334 ZNF426 ZNF43 ZNF431 ZNF462 ZNF471 ZNF532 ZNF562 ZNF608 ZNF625 ZNF626 ZNF714 ZNF730 ZNF738 ZNF814 ZNF891

Gene list: CHD7 human tf ARCHS4 coexpression
